Organism: Homo sapiens
Source: Harmonizome dataset TISSUES Text-mining Tissue Protein Expression Evidence Scores
Set type: tissue
Association: protein-tissue associations from automated text-mining of biomedical literature
Measurement: association by text-mining

Genes (65):
MUC21, GPR176, B4GALT6, KLF9, CDSN, LMLN, PPP1R3C, HSD17B1, ANPEP, PMAIP1, HOXA10, KRT84, STIL, KRT6A, CDC37, TNFRSF19, HSD17B10, PTAFR, TACSTD2, CD248, SAG, PTGFR, CMKLR1, MYCL, SFRP4,
BAD, NMS, PHB1, SAT1, FCGR3A, IFNA2, BCAN, IFNA21, RARRES2, IFNA17, DMRT1, STAT2, ESR1, RACK1, CD44, IL1RN, HSPA9, MUC2, IRF7, ENG, WT1, TIE1, HSD3B1, HAS2, PHB2,
LAX1, IFI30, SLPI, YY1, RALA, ITGA6, IRF3, PGR, TCF3, LTF, S100A8, GADD45A, CASP7, APAF1, INHA

Set: swine testicular cell line
Sus scrofa normal testicular cell line, established from a male 80-90 days old gestation embryo. This line is useful for the propagation, assay and isolation of porcine parvovirus, transmissible gastroenteritis virus and swine enteroviruses. (BRENDA Tissue and Enzyme Source Ontology, BTO_0004921)
